Cell type: T helper cell, Blood
Species: Homo sapiens
Database: CellMarker 2.0
Cell Ontology: CL:0000912
Papers: Enhanced antigen presenting and T cell functions during late-phase allergic responses in the lung. Clinical and experimental allergy : journal of the British Society for Allergy and Clinical Immunology 2017 (PMID 29105205)
Tissue: Blood
Condition: normal

Marker genes (1):
- GP1BA (glycoprotein Ib platelet subunit alpha): experiment (PMID 29105205)
